GO term: zinc ion import across plasma membrane
Species: Caenorhabditis elegans
Database: Gene Ontology annotations
Description: The directed movement of zinc(2+) ions from outside of a cell, across the plasma membrane and into the cytosol.
Identifier: GO:0071578
Synonyms: zinc II ion plasma membrane import; zinc II ion transmembrane import; zinc import; zinc ion import into cell; zinc uptake
Parent terms: is a zinc ion transmembrane transport; is a inorganic cation import across plasma membrane
Aspect: biological process
Evidence codes: IBA biological aspect of ancestor

Genes annotated directly: involved in, IBA (9):
zipt-1, zipt-11, zipt-15, zipt-16, zipt-2.1, zipt-2.2, zipt-2.3, zipt-2.4, zipt-3
